# TG(18:1(11Z)/24:1(15Z)/22:5(4Z,7Z,10Z,13Z,16Z))

Organism: Homo sapiens
Source: Harmonizome dataset HMDB Metabolites of Enzymes
Set type: metabolite
Association: protein-metabolite associations by manual literature curation
Measurement: association by literature curation

Genes (34):
APOA4 CPT1B PNLIP MGLL LPL DGAT1 P4HB CD36 MOGAT1 PNLIPRP1 APOE CETP LIPC CEL LIPG PNLIPRP2 MOGAT2 MOGAT3 APOB CES1 CPT1A PLB1 APOC3 SLC27A1 DGAT2
LIPE APOA1 APOA5 PNPLA4 PNPLA3 LIPF LIPA CPT2 MTTP

Link: http://www.hmdb.ca/metabolites/HMDB49379
